Set: SMG6
Species: Homo sapiens
Database: Harmonizome dataset NURSA Protein-Protein Interactions
Description: SMG6 nonsense mediated mRNA decay factor. This gene encodes a component of the telomerase ribonucleoprotein complex responsible for the replication and maintenance of chromosome ends. The encoded protein also plays a role in the nonsense-mediated mRNA decay (NMD) pathway, providing the endonuclease activity near the premature translation termination codon that is needed to initiate NMD. Alternatively spliced transcript variants encoding distinct protein isoforms have been described. [provided by RefSeq, Feb 2014] (NCBI Entrez Gene Database, 23293)
Link: http://www.ncbi.nlm.nih.gov/gene/23293
Set type: interacting protein
Association: protein-protein associations by co-occurrence of proteins in complexes recovered using IP-MS
Measurement: protein complex by immuno-precipitation followed by mass spectrometry

Genes (1):
- CPD (carboxypeptidase D)
